Organism: Rattus norvegicus
Source: miRDB v6.0
Method: targets predicted by MirTarget, scored from 50 to 100; a score above 80 is most likely real

Predicted targets, score 80 to 90 (78):
Arl13b, Rfx7, Zdhhc3, Slc8a1, Shoc2, Bicd2, Mplkip, Ube2z, Vcl, Cdk14, Ctbp2, Enpp2, Cnr1, Mmaa, Ndrg2, Alg9, Dgkg, Syt17, Gabarap, Commd1, Klk7, Slc44a1, Nr4a3, Zic2, Med10,
Rab7a, Sec14l4, Tmem200c, Nuak2, Agap1, Rbm41, Lpar1, Clock, Casp3, Emd, Ube4a, Fam20b, Elavl4, Jag1, Mfrp, Slc6a1, Ccnt2, Ebf1, Lrp4, Eef1a2, Cxxc4, Lrrc4, Mims1, Elf1, Epha4,
Rbfox2, Lmtk2, Hipk2, Eif4ebp1, Kcnj5, Plod2, Hyal6, Usp4, Mapre1, Tph1, Crcp, Six4, Plxna2, Entrep3, Dnmt3a, Fgfr3, Etaa1, Zfp36l2, P22k15, Ppm1l, Cntn2, Cacul1, Igf2bp2, Fasn, Pde1a,
Ufm1, Zfp521, Sult1a1

Predicted targets, score 90 to 100 (35):
- Smad5 (SMAD family member 5)
- Pdcl (phosducin like)
- Fzd1 (frizzled class receptor 1)
- Fzd4 (frizzled class receptor 4)
- Runx1t1 (RUNX1 partner transcriptional co-repressor 1)
- Kcmf1 (potassium channel modulatory factor 1)
- Zfp629 (zinc finger protein 629)
- Rbfox1 (RNA binding fox-1 homolog 1)
- Zfand3 (zinc finger AN1-type containing 3)
- Mlx (MAX dimerization protein MLX)
- Atmin (ATM interactor)
- Traf3 (Tnf receptor-associated factor 3)
- Plag1 (PLAG1 zinc finger)
- Rims1 (regulating synaptic membrane exocytosis 1)
- Zfp668 (zinc finger protein 668)
- Tmem183a (transmembrane protein 183A)
- Rap2c (RAP2C, member of RAS oncogene family)
- Ets1 (ETS proto-oncogene 1, transcription factor)
- Grem1 (gremlin 1, DAN family BMP antagonist)
- Cdh11 (cadherin 11)
- Pabpn1 (poly(A) binding protein, nuclear 1)
- Acsl1 (acyl-CoA synthetase long-chain family member 1)
- Kdm4c (lysine demethylase 4C)
- Cntn3 (contactin 3)
- Fbxl14 (F-box and leucine-rich repeat protein 14)
- Gria3 (glutamate ionotropic receptor AMPA type subunit 3)
- Gsk3b (glycogen synthase kinase 3 beta)
- Slc16a1 (solute carrier family 16 member 1)
- Xpo4 (exportin 4)
- Slc43a1 (solute carrier family 43 member 1)
- Dcaf5 (DDB1 and CUL4 associated factor 5)
- Mrrf (mitochondrial ribosome recycling factor)
- Hmgxb4 (HMG-box containing 4)
- Dio2 (iodothyronine deiodinase 2)
- Smim8 (small integral membrane protein 8)

Transcript models since retired from RefSeq, score 80 or more (4):
NM_001013856, NM_001106093, NM_001201373, NM_001108213

microRNA: rno-miR-185-3p
